Organism: Mus musculus
Source: Rat Genome Database disease ontology annotations
Evidence codes: IAGP association of genotype and phenotype; ISO sequence orthology

Genes annotated directly (9):
- Cst3 (cystatin C): ISO PMID:11134381
- Aire (autoimmune regulator): IAGP from MouseDO
- Hcrt (hypocretin): ISO PMID:15623725
- Ccl2 (C-C motif chemokine ligand 2): disease progression, ISO PMID:12507779
- Apoa4 (apolipoprotein A-IV): ISO PMID:18343991
- Gdnf (glial cell line derived neurotrophic factor): ISO PMID:9853108
- Ctsb (cathepsin B): ISO PMID:11134381
- Pmp22 (peripheral myelin protein 22): ISO from CTD; ISO from OMIM; ISO from ClinVar PMID:20516806
- Cd86 (CD86 antigen): IAGP from MouseDO

Disease: Guillain-Barre syndrome
An autoimmune disease of peripheral nervous system that causes body's immune system to attack part of the peripheral nervous system.
Identifier: DOID:12842
Synonyms: acute autoimmune neuropathies; Acute Autoimmune Neuropathy; Acute Infectious Polyneuritis; acute infective polyneuritis; Acute Inflammatory Demyelinating Polyradiculoneuropathy; acute inflammatory demyelinating polyradiculopathy
Parent terms: is a autoimmune disease of peripheral nervous system; is a syndrome; is a polyradiculoneuropathy
